Schwann cell development
Canis lupus familiaris, Gene Ontology annotations

The process aimed at the progression of a Schwann cell over time, from initial commitment of the cell to a specific fate, to the fully functional differentiated cell. Schwann cells are found in the peripheral nervous system, where they insulate neurons and axons, and regulate the environment in which neurons function.

Identifier: GO:0014044
Parent terms: is a glial cell development; part of Schwann cell differentiation
Child terms with annotated genes: myelination in peripheral nervous system (9)
Aspect: biological process
Evidence codes: IEA electronic annotation

Genes annotated directly: involved in, IEA (7):
- DAG1 (dystroglycan 1)
- ERBB3 (erb-b2 receptor tyrosine kinase 3)
- RAF1 (Raf-1 proto-oncogene, serine/threonine kinase)
- MAP2K1 (mitogen-activated protein kinase kinase 1)
- HRAS (HRas proto-oncogene, GTPase)
- SOS1 (SOS Ras/Rac guanine nucleotide exchange factor 1)
- MAPK1 (mitogen-activated protein kinase 1)

Further genes annotated to more specific terms (8):
- PRX (periaxin)
- LGI4 (leucine rich repeat LGI family member 4)
- PI4KA (phosphatidylinositol 4-kinase alpha)
- MYOC (myocilin)
- PLEC (plectin)
- ADGRG6 (adhesion G protein-coupled receptor G6)
- PALS1 (protein associated with LIN7 1, MAGUK p55 family member)
- NDRG1 (N-myc downstream regulated 1)
